GO term: monoatomic ion channel activity
Species: Candida dubliniensis CD36
Database: Gene Ontology annotations
Description: Enables the facilitated diffusion of a monoatomic ion (by an energy-independent process) by passage through a transmembrane aqueous pore or channel without evidence for a carrier-mediated mechanism. May be either selective (it enables passage of a specific ion only) or non-selective (it enables passage of two or more ions of same charge but different size).
Identifier: GO:0005216
Parent terms: is a monoatomic ion transmembrane transporter activity; is a channel activity
Child terms with annotated genes: voltage-gated monoatomic ion channel activity (2); monoatomic anion channel activity (2); monoatomic cation channel activity (6); ligand-gated monoatomic ion channel activity (4)
Aspect: molecular function
Evidence codes: IEA electronic annotation

Genes annotated directly (2):
- YVC1 (Yvc1p): enables, IEA
- CCH1 (Cch1p): enables, IEA

Further genes annotated to more specific terms (8):
CD36_05870 CD36_08890 CD36_63930 CD36_64780 FLC2 GEF2 PHM7 SPO75
